Gene set: Aplasia Of Muscle
Species: Homo sapiens
Database: Harmonizome dataset DisGeNET Gene-Disease Associations
Link: https://www.disgenet.org/browser/0/1/0/C0432185
Set type: disease
Association: gene-disease associations curated from genetic association studies
Measurement: genetic association by data aggregation from genome-wide association and other genetic association studies

Genes (13):
TUBA8, CHRND, MPZ, CHRNG, TRPV4, NEB, DMD, RNMT, CHRNA1, PYGM, IFIH1, CACNA1H, USP18
